Organism: Homo sapiens
Source: miEAA, NPInter mature

microRNAs (1):
hsa-miR-455-3p

microRNA set: C3orf38
